Transcription factor: ZNF410 (zinc finger protein 410)
Species: Homo sapiens
Database: ChEA3 tissue library, osteoblast
Content: genes co-expressed with the factor in samples of this tissue

Co-expressed genes (300):
ADSL, NDUFA9, UBA2, TMEM183A, CNOT10, POLR3C, NUP88, MRPS27, COPS3, RTCB, DRG1, UIMC1, ERI3, CCT4, IFT52, UTP18, MLH1, CCT2, HACL1, SLC25A3, RCL1, GMPS, FAF1, XRN2, SNRNP40,
ACTL6A, IMPDH2, KARS1, RUVBL1, SLC25A5, NIF3L1, PSMD13, CWF19L1, POLE2, CDK4, RAE1, CPSF3, HAUS4, NDUFAF5, MCRS1, SENP3, EEF1A1, SHMT1, OSER1, EXOSC2, EIF4A1, INTS7, PSMC3, KANSL2, ZCCHC4,
UQCRC2, RAD51B, PNO1, MRPS16, MRPS18B, MRPL49, UTP4, ORC3, AIF1L, CCT7, UMPS, TEX10, SUCLG1, KLHDC3, SF3A3, METTL2A, SNRPB, RPS3A, ECSIT, MRPL38, RPS6KA1, WDR70, TRUB2, NIP7, ATP5F1A,
DCTPP1, RFC5, FIRRM, ALKBH1, EDARADD, TOMM22, SAMM50, FAM163A, ILF2, RSL1D1, CAMK1, NELFE, PLRG1, CAPG, YARS2, NOC3L, ILKAP, PRIM2, EIF3D, PHB2, SNAP47, RPS6, RASSF10, EIF6, UBD,
CYB5B, AHCY, POLE3, STOML2, CIAPIN1, RAN, TMSB10, USP39, WDR12, ECD, ODC1, FDFT1, MTMR14, SPINT1, SAAL1, RPS7, RPS3, LSM2, GTF3C5, ETF1, UBB, VPS33A, DENND1C, PSME1, MED27,
NOL11, OASL, GLRX3, ALDH16A1, BRIX1, RPA2, CSTF1, CCT3, DERA, ARRB2, CDT1, RPL7A, POC1A, XRCC6, DRG2, ETV4, ATP5F1C, RRP36, SINHCAF, UBL7, PPP1CA, SRSF3, GLO1, PLS1, TSPAN6,
ASCC1, UNG, RPS5, EIF3I, ACAT2, NOSIP, SARS2, GART, TK1, WRAP53, RNASEH2A, PCNA, POLR1C, POC5, IDH3B, TP53, PSMB7, CCT5, ANAPC7, NLE1, FASTKD3, SUV39H2, INTS4, SNX17, CIDEA,
ELP3, DIABLO, DAP3, CEP76, CCNB1, ATG7, POLD2, BRMS1, PPIA, EMG1, CLPB, PNPT1, MTFR1, NCAPH2, NUP54, ATP5PB, POLR2C, EEF1G, OVCA2, RPSA, MRPS10, PSMD3, CDC6, PDCD2L, RFC2,
MRPL58, NDUFS3, PSMC4, PSMB5, GSS, FOXA3, UQCRC1, NGDN, RP11-208G20.2, AEN, FIBP, RPL19, MRPS15, TUBB4A, XRCC5, DRD2, MIS12, TMEM106C, ATPAF2, RTF2, TFAM, BYSL, HMBS, GAPDH, C8orf76,
GINS2, QRSL1, ERAL1, C12orf43, GFRA3, MRM3, MTFP1, NELFCD, OR7E11P, RPS10, MYG1, MRTO4, RBMX, FDPS, MACROH2A2, HSPA14, CIB2, INPP5D, ISOC1, PA2G4, ITPRIPL1, TSFM, NUP93, CHCHD2, TCP1,
HSD17B7, GPANK1, WDR46, GRK6, GPATCH3, RPS14, PARPBP, GPN1, CXCL5, F11R, TIMM23, PRIM1, SGF29, MRPL37, PADI3, FUNDC2, HCK, ECHS1, DCTN2, RPL9, DNAJC18, PTGES2, FKBP4, YJU2, CCL4,
DNTTIP1, CASR, RRP7A, EIF2S1, MTCH1, SLC25A11, MCM2, GSTZ1, DHFRP1, MRPL15, MTHFD1, DTNB, DHRS13, COMMD10, SNU13, GINS4, ZCCHC12, POLDIP2, PRDX3, RFC3, UGT3A2, DRAXIN, NME1, LYPLA1, JUP
